Organism: Homo sapiens
Source: DisGeNET, all sources
Class: Congenital Abnormality

Score below 0.1, mostly text-mined (17):
NQO1, CAT, CRYZ, HLA-DQB1, IL1B, CXCL8, ITGAL, ITGB2, PDK1, PPARA, SETMAR, TGFB1, TNF, LAP, RIPK2, CPQ, RTL1

Disease: Congenital laryngeal adductor palsy
UMLS: C0396060
